Organism: Homo sapiens
Source: Harmonizome dataset GO Biological Process Annotations 2015 (part 1 of 3)
Set type: biological process

Genes (6771):
UBE2U, TOR1A, CTSA, ZNF566, ASB18, PIGQ, PRKD3, ATG5, POLR2L, PHTF1, NEURL1B, DPPA4, BMX, ROR1, PPP1R1A, ATG10, EFTUD2, ADAM28, RNF139, MRPL15, IGF2BP1, SECISBP2, DNTTIP1, HSPB1, MYCBP,
TENT2, RPS6KA1, TPR, MTX2, PSMC6, ZNF501, NKX2-8, FBXO11, FAM170A, OLIG1, GLIS2, FOLH1B, TCEAL7, ZNF862, EPC2, TRNP1, TSHZ1, B3GNT3, KDM4E, MAP4K1, TLX2, ZNF292, SLX4, RIOK1, POU2F3,
ELOB, OTUD6B, ZNF764, PSMD2, NKX2-5, MRPL55, TNFSF15, WDHD1, DUSP8, RAB5A, ZNF671, F10, PCLAF, SPI1, MAD2L1, CRBN, MED13, PCGF5, CDC40, MTERF2, NUP93, SIRT1, EXD1, PPP4R3A, SIL1,
ZNF638, CPA1, FBXO8, NPM1, PTK2B, UBA1, MXD4, ZNF713, MMS19, GMEB2, ZNF43, SLC35A1, ZBTB2, OSTC, TULP4, ADAMTS2, MMP8, CTBP1, CHCHD4, SOCS2, POU3F1, MAP2K2, ONECUT3, BANP, CIDEC,
DLL1, PTPN4, TRIM13, AIMP1, CSNK1A1, UNKL, EGR2, FBXW8, APCS, AARS2, ABCG1, UBA6, OVOL2, ABRAXAS1, PCGF6, ZNF280C, SAP25, DDX47, TNKS, USP37, RPA4, UGP2, NHLH1, ZNF727, RP2,
CHAF1B, FYRD1, C8A, RNF2, C8G, GBE1, MYO3A, HMGA1, DOHH, ZBTB47, APOL1, EEF1A1, SLC26A1, ASB11, CUX2, NNAT, DERL2, PDILT, FOSL1, GATA2, ZNF440, BZW1, SBK2, PTPRN, PUSL1,
ZNF534, TBX6, CDC73, USP17L11, ARRB2, OGN, SNRNP27, BRF1, PPP3CB, KMT2A, PRKCSH, COG7, TAF9B, TIMM23, MED29, INO80E, CLCA4, SNRPA, RNF133, RPL32, MOCS1, EXOG, NOTO, RPL23A, ROCK1,
CACTIN, PCF11, DPY19L3, PHF8, POFUT3, TDRD5, GSK3A, SNRPN, ADNP, TARS3, SP8, TP73, MTF2, APOE, RCOR2, SHH, CHUK, CDKL3, FANCL, ZNF513, ZNF497, HDAC1, XAB2, MMP27, ESF1,
NGFR, SF3B4, CDK2, HORMAD1, ASCL2, TXNDC5, ZDHHC21, IFIH1, CALCOCO1, WDSUB1, CTSV, BUB1, PRSS12, EPHA6, TCF24, EXD3, HSPA6, ATG16L2, ZBED6, PTPRJ, G3BP1, SAMD4B, MMD2, ZNF672, MARK4,
BCL10, RERE, MRPL43, MED9, SRGN, TYMP, PARS2, SMC1A, NSD2, MARCHF7, DSCC1, POLL, PXN, HARS1, PGA5, TRAM1, ZNF792, POP5, FAM162A, ZNRF3, AGTPBP1, PCBD1, ZNF570, ZNF442, ZBTB8A,
CAMK1G, CHURC1, GEMIN2, PPP2R1A, BAG2, THG1L, TPTE2, TBX3, GOLGA7, NSRP1, STAT5A, ENDOV, POLH, PTPRE, GCA, ERBB3, CHM, TFEC, EXOC4, TMPRSS6, EGF, INSRR, WNT11, HPN, COL23A1,
EIF2AK1, LCMT1, CDC14A, BBS10, ZDHHC16, ZNF273, ELAVL1, CTSC, PATL1, ACHE, UBE2E1, ALG1, LRWD1, DBI, TMPRSS12, SUMF2, CHST14, RHBDD3, PDGFRA, ZFHX2, CBX3, DTD1, ILF3, ABCC5, USP31,
TFCP2, TOMM22, MAP3K15, KDM6B, POMGNT1, EID2B, GEMIN4, SPPL2B, MAEL, LMX1B, SBDS, INHBA, INIP, TLK1, HLCS, MUSK, NFATC4, ZNF682, TYK2, MED18, MTIF2, DMRT1, ZNF483, PIN1, MCM3AP,
MTRF1L, CDKL4, OGG1, NACC2, DTX1, ZBTB1, PLG, RNF25, PDK4, DDX4, IRF2BP1, HTRA1, MITF, PAXBP1, SETD1B, SCRN3, POLD4, RIPPLY1, SKI, NEU4, ERC1, HEY2, SRA1, SPSB4, ZNF549,
PIGO, AGBL5, SUGP2, TRIM36, HS3ST1, RNF144A, MST1L, CHST8, PPM1K, SET, SMURF1, PTPRT, EBF2, LARGE1, ZNF197, ELAC2, ZNF232, XPNPEP3, ESCO1, APOC2, ZFY, OXSR1, DCLRE1C, CDKN3, HOXA5,
TYSND1, PARP9, ZBTB44, DNAJB13, NTRK3, PPP2R5B, FRYL, POFUT4, MAN1A1, LMNA, SPPL3, DNAJB4, ZNF470, RIOX1, CHST13, ZNF812P, GEMIN7, NR1H4, GZMA, MAPK12, CTSO, NOBOX, TAF10, POMT1, ALG12,
AMFR, DAD1, ARAF, NAALADL1, TNFAIP3, UBE3D, PCSK5, PSMD5, HS3ST3B1, SRF, MAGOHB, CEP41, GRPEL1, RHBDL3, BTF3, RCE1, ZNF597, PEAK1, PMM1, NFYC, ZNF418, SIK3, PRDM2, MMP15, CHRNA4,
EEF2KMT, NUP153, CDCA5, VIPAS39, B4GALT2, DNMT3B, RBM4B, FLT4, NHLRC1, PRMT1, EIF4EBP1, FN1, DEAF1, RAF1, DCAF1, ZFP69, RBMY1E, CETP, MAP6D1, GPC6, UNC5CL, WNK4, ALG8, ATP6V0D1, YME1L1,
EREG, CHEK1, ZNF488, HNRNPH3, NTAQ1, LSM4, TIMM22, ATXN1, POLR2M, RPL26, LHX2, ST6GALNAC4, ZBTB3, NAPSA, PPM1F, IRAK1, ZNF821, CNBP, ESR1, SLC30A5, KDM4B, GGT7, TLN1, TONSL, KLHL10,
ZFP30, FKBP2, CREB3L4, TSEN34, MGMT, SPSB1, IFT57, FIZ1, RPUSD4, ADAM19, COMMD3, ZNF430, IGHMBP2, COQ8B, MBD3, MRPS7, KPNB1, NELFE, ITK, DRGX, ABLIM2, HUNK, PHB1, APLP1, FOXN3,
DNAJC21, ZNF2, EARS2, SFMBT1, EPC1, KLK13, RAX, ACTL6A, SMG5, STRA8, CBX2, NUFIP1, HOXB3, CAV3, ALPK2, RREB1, TRPM7, NCAPD3, ZNF628, CENPF, UBE2Z, TDP2, GTF3C2, HOXA7, PRIM1,
RBFOX3, GMFG, TEX12, MARCHF10, SMYD2, VRTN, USP43, MLH1, RPRD1B, MED19, ZDHHC17, HIF3A, CDCA3, SMC4, TRA2B, PLOD3, TRAF2, GCFC2, SNX25, DMBX1, TARDBP, DNAJC19, COL4A4, HNRNPH1, ILKAP,
ZDHHC5, PCSK9, PPP3CA, MAP2K1, TXNDC11, RNF121, UBXN8, DUS3L, HAT1, ZFAT, MSRB3, BAZ1A, TRIM28, FCN1, PFDN1, PPP1R3D, INTS3, ACVR1, B3GALNT2, ALPK3, DNTT, QARS, ZNF696, LIN28B, MLXIPL,
DMRTA1, PSEN1, REXO1, MAN1B1, RPL10, HDAC11, YEATS4, PGAP3, ZFP57, STK32A, STK25, MCM10, POMK, PABPC3, DESI1, TRIOBP, DBP, CDX4, PIGV, GFI1, MRTFA, VKORC1, TFAP2C, HES5, USP11,
TSPAN15, TGFB1, ZNF512B, NANOG, BRPF1, EPHB1, PPIL6, INO80B, ASB17, YWHAZ, METTL25B, ZNF557, PSMA4, PATZ1, EPHA8, MRPS28, EXOC3, NEIL1, ZNF837, TBCA, BHLHE41, C4BPB, KLHL17, GNE, POLN,
MMP12, CCNL2, FAAP20, FBXL7, HSF2, MAMDC2, CD44, HMGN1, PXK, SP100, ZNF284, TGFB2, RNASE1, MRPL24, CCNB1, MIXL1, PSMB10, PSMD4, SIX5, OSGEP, HOXC10, HTRA2, ZFP90, NEK7, PSMD6,
DCP2, MPHOSPH10, PBX4, METTL1, MMP3, SYCE3, SNRPA1, MARCHF2, MARCHF3, EIF4H, ZNF311, XBP1, HMG20A, MED11, KAT6A, HCFC1, HNRNPA0, ZNF426, SCAI, PSIP1, SMG7, HAS3, PEG3, TRAK1, RARA,
SIM1, ADRM1, CASP1, KANK1, NTRK1, NPR2, LSM10, RCHY1, CCL8, NR4A2, HECW1, EAF2, MAP3K14, PDPK1, TUT7, NOP14, ZNF530, ZNF329, MAP3K4, SAFB2, ZNF668, PARL, ALOX12B, NCOR1, B3GNT5,
MRPL12, SRPRB, M1AP, B4GALT1, MAP3K9, HNRNPU, TRIB1, HSPD1, GRK6, CHD3, RPS6KA4, NT5M, NR1D2, SKOR2, NUP188, SP110, JAZF1, ZNF331, ORC1, NEURL2, ACADVL, PCBP3, ADAMTS17, ZNF558, QKI,
TRIM68, NKX3-1, ABO, TUBB4B, ADAM10, ZNF511, CPEB3, ZNF578, TPP2, ZNF154, ADAT1, HSPE1, ZNF746, UTP4, HERC2, CLIP3, WDR45, BRAF, NFIA, NR3C1, ZNF830, CTNND1, CRTC3, ADAMTSL2, SEC24D,
NUP210, PCSK1, NRL, TRMT9B, G6PC1, MAPK1, RNF10, OTULIN, RHBDD2, PRORP, SUPT3H, CSGALNACT1, ALKBH3, MGAM, ZNF471, PHF13, WARS2, RGCC, PPEF1, RO60, CCNK, ZNF778, PGA4, TYW1B, DENND3,
KEAP1, RAD54L, RNASE2, POLD1, ZNF860, CILK1, FASTKD2, HUS1, L2HGDH, ZNF431, MME, TMEM165, VHL, PRKCH, COL19A1, NCOR2, RPA2, SUMO3, ZBTB45, CNOT6, GATA4, PTHLH, GINS1, ZNF529, ZNF433,
KLF11, ZNF518A, NFATC2, F9, CRX, HS6ST2, GUSB, COL8A2, RNF185, DDX56, IL24, RFX3, PMPCA, ZNF785, WT1, RPL8, PDP2, RNASEL, TRMT44, GCNT7, SNU13, DPH1, MUC2, RPS20, NPEPPS,
RNF111, SOX1, ZNF568, PGLYRP1, COL25A1, MRPL37, NR5A2, TBX10, ALG2, LTK, ALG1L1P, UBE2G1, MANBA, MIPEP, NEK4, PHKB, CHML, ATXN3L, NT5E, SMAD5, LZTS1, GADD45GIP1, FBXW2, HOXA9, JADE3,
USP35, KLF4, NAALAD2, CTDNEP1, POP1, MARCHF6, CELF6, PPIH, NFIC, P4HA3, MUC20, ZHX2, UBA3, TSG101, RCL1, SPSB2, WDR33, CSNK2A1, OMD, GATA3, RFC2, NMI, STX1A, ZNF184, LRR1,
ACAD8, GCNT2, MTMR4, ZKSCAN8, VBP1, TCF12, RNF168, UGDH, VRK2, ZNF16, C1QA, LEF1, P2RX7, ST8SIA5, NRIP3, CCND1, PPP4R3B, FOXL2, CASC3, ZNF155, HIVEP3, GPC5, ZNF100, ZNF648, PSME2,
ISG15, CDX2, GNPNAT1, RNPS1, TARBP2, ZNF736, MED20, KDM5D, PTCD1, GAA, TSNAX, KMT2C, NR2E3, ZNF835, PCGF2, SRD5A3, GGT1, CCNL1, GRK2, NDFIP1, BMPR1A, TCEAL8, SBF1, IRF6, NFRKB,
NFAT5, BIRC2, JAK1, ZNF790, COL5A3, DIO2, TUBB1, CYTL1, P3H3, TCF25, MKRN1, CHSY3, UBE2Q2, ECE1, CLNS1A, HOXB13, TRIT1, PKDCC, BRMS1, BRF2, ZBTB8B, EZH2, COP1, AKT2, APOBEC3C,
MRPL33, NRBF2, OPN1SW, CHFR, ADARB2, USP17L18, XDH, SATB2, PRSS46P, DAPK3, GOLPH3, SMAD6, ATF7, PDRG1, ZNF112, NAT16, PRDM8, ZNF318, RAD51C, CTBP2, PRKAR1B, USPL1, PTRH1, MMP28, MGA,
HDAC2, FBXO9, AZU1, ISX, EP300, ZNF587, WIPI2, ASB12, TUBB4A, SUPT16H, DCANP1, BMPR2, NDUFAB1, CTSB, PHF20, BTG2, DCAF7, STK11, VPS37D, RFC4, ARID4A, KASH5, CSTF2, EPHA3, DHX35,
LYN, CIPC, PPME1, PLAG1, TEF, ELOA3BP, ABLIM3, ZNF653, SHARPIN, ARGLU1, MMEL1, PUS7, RPL37, LYVE1, BRWD1, BECN2, MAP3K11, DUSP23, FAM20C, WWTR1, MRPL49, UBE2E2, DDX17, MAML1, BRD4,
DUSP15, ZNF275, REV1, PIKFYVE, RPL10L, PINX1, TCEAL4, PPIL3, PIGH, ARSA, MRPL38, ERCC5, ONECUT1, TGM7, TAF1D, GAD1, COL6A5, MESP2, EIF2AK2, PTOV1, KLF10, ZNF626, TRMT1L, PSMC1, P3H2,
PTP4A2, CASP6, INHA, HARBI1, MRPS25, NR2F1, ZNF701, CSTF3, FURIN, NAIP, FXN, GTF3C5, LRIF1, SNRNP48, RASL11A, CAMK2A, BARX2, AKT3, DCLK2, GUCY2D, SART3, SF1, SRP9, MARCHF9, CHP1,
ZNF133, TMEM115, ABCA7, EIF4A1, IWS1, SMG8, SREK1IP1, TAF6L, MDM2, CLN6, ZNF212, ZSCAN21, NUP58, PHLDA1, MED22, ZKSCAN1, TIMM9, ZNF560, POU5F1B, PDE12, ZNF579, MBNL3, CIDEA, SRSF8, PGPEP1L,
USF2, ZNF845, HSF4, HOXD8, TGM1, MAGEA1, FARSB, ZHX3, ZNF326, TGIF1, ZNF320, HOXA4, PTF1A, ZNF844, NUP98, DNMT3A, GAN, FDXACB1, SCYL2, METTL21A, EAF1, THOC5, ZBTB42, SRRM4, NANOS2,
TRIM40, ATF7IP, SKP2, IGF1, EXO5, ACVR1B, ZNF57, CSNK1G1, PRKRA, MRPS10, HCST, SF3B5, CHI3L1, ZNF181, RUNX3, PSMD13, DHX8, UTP15, ZNF98, MBD1, PTPRC, ZNF250, GXYLT1, MARCHF8, ENY2,
PIGA, SIAH2, NOP56, NGLY1, STK10, MMP1, UBE2E3, MNX1, CSNK2B, RAD50, GSX2, PELI1, INO80D, MTOR, LPXN, ZKSCAN3, TDRD12, TGFBR3, ZNF709, MAP3K3, ZNF24, EIF3I, TOP1MT, SMUG1, ATR,
HIVEP2, PAPSS1, FKBP15, CR1, ERP29, TAF9, FBXL21P, ZNF676, KLF9, ZNF583, SPOP, ZNF571, PIGT, UBE2H, NAA30, ATG12, NYNRIN, FUT1, UQCRC2, ST8SIA3, FOSL2, HIF1AN, TYW2, PTGES3, ING3,
CLGN, ZXDC, RLIM, TPRKB, INTS6, TSSK3, ABCE1, PPID, ASCL4, CLTC, ST6GALNAC5, RIPK1, ATG4A, SRC, RNF19B, EMSY, UNC45B, ZNF213, IVL, ANP32B, PIAS2, PPIB, ZBTB24, HOXC11, NEIL2,
ZNF711, EIF2B2, PUS7L, HARS2, PMS1, MUTYH, MRPS6, SAR1B, GALNT14, JUND, PROX1, STK26, CPE, RRP8, TOP3B, ZSCAN4, IVNS1ABP, BARD1, COL4A3, AKR1C3, ZNF547, ITGB1BP1, FOXJ1, CD4, ZNF445,
SLC30A9, MAP3K1, PNN, FBXO6, UBC, USP53, DYRK2, LNPEP, TLR9, TP53INP1, AFF2, ZNF766, MEIS1, FTSJ3, LOXL2, ZNF14, USP17L7, FANCM, ERCC2, FUBP1, SESN2, TCEAL1, TIMM13, SCX, TLL1,
MARCHF5, HOXD9, DNAJC7, DEDD, MAPK14, PIR, POU1F1, HIF1A, BATF2, TWIST2, NOL6, EIF5A, ZNF670, MPPE1, KLK4, CFLAR, CHIA, CD28, MTTP, RNF167, SF3A3, PHF21A, MTMR3, HNRNPA1, PEF1,
FBXO21, ZNF621, MAFK, HERC5, BTBD1, B3GALT1, DNAJA4, MEP1A, HNF1A, PRSS38, EXOC7, MAPK9, PRSS22, MYF6, ZNF660, B3GNT2, GRK1, TSEN15, VAX1, ZNF721, MYT1, ST3GAL3, TRIM33, TRIP6, GSPT2,
RPL23, HAS2, CMA1, DYRK1B, ING5, FLT3, MAD2L2, CIB1, ERI1, FASTKD5, UBAP1, FASTK, SPEG, TTK, XPNPEP1, ELOA, SEL1L, MAP3K8, MBD3L4, NSD3, ZNF781, PAX1, MKNK2, FOXN1, TGM4,
PPP6C, PELI2, YARS2, TNS2, RPL28, DPH2, HTATSF1, EGLN3, SOCS7, EGFR, NUP88, ZNF277, ADAMTS16, EIF3F, NEUROD6, NAA60, DUSP29, RHO, PPARGC1A, YBX2, ZNF280A, IRAK2, SRSF6, PHPT1, SNRNP200,
TNRC6B, PRSS42P, RNASEH2C, ZBTB17, URM1, TRIM16, SIRT7, P4HA1, ASPHD1, EHF, DCLRE1A, NOC4L, GLRX2, SDC2, PHB2, APOA1, ATF4, SLC34A1, TNP1, TSEN2, EBF1, USP17L19, POLR2E, TASP1, TOMM20,
POLE2, TFCP2L1, ACTL6B, SWI5, SEPHS1, ECEL1, CNOT9, GPC3, DDX11, COPS7B, RPL22L1, FOXN4, AHRR, SAP18, CELF1, RNF213, EZR, ART3, KHSRP, ASPH, SOCS5, SPPL2C, KDM8, EIF3J, BACH2,
RPS14, HOXA2, MUC5B, AXIN1, RFC3, SLBP, ZMIZ2, HLF, ZNF593, POP4, FBXO31, SOX30, TFB1M, ZNF607, ZNF503, ZSCAN32, TNFRSF10A, BOK, BRD3, ZNF763, BUD13, ZNF484, HS6ST1, RPP30, PSKH2,
MSX2, SRY, TFDP3, GABPA, NOCT, NUDT16, KLHL41, TUBA1C, F7, ZNF681, DHX38, PSMA3, CAPN6, DDRGK1, HNRNPL, JAG2, CUL5, ZNF20, RPS4Y2, CHIT1, COMMD9, TMPRSS11B, PHF12, NPAS1, NR2C2AP,
ATF1, PPP1R2, DUSP18, CTH, DCAF10, SNRPG, SSX5, TRIM25, BAG5, PRKD1, MRPL16, PRP4K, DUXA, COL16A1, FKBP14, RORC, SCYL1, PRMT2, DDIT3, FARSA, L3MBTL1, BHLHE22, TNRC6C, MKKS, CPSF2,
PLAUR, USP45, FBXL15, ZNF260, LHX4, SKOR1, RELA, HYAL1, KCTD13, ZNF33B, CMTR1, TFE3, TET3, SUGP1, PHOX2B, TRIM62, DHX37, UPF3A, RBBP7, RAN, CAV1, ANAPC2, DDX21, GPHN, COMMD2,
OAS2, CASP2, ZNF236, TINF2, USP30, FGF2, ZFP37, ZNF287, ERCC1, EPHB3, CSNK2A2, LYG1, HOXA11, CTRC, ETS2, USB1, DPP4, DHX34, HES7, H1-0, EID3, DSE, ADAM8, REP15, MECP2,
IL1B, HIRA, MYO18A, PA2G4, SBNO2, PER2, HOXA13, RNF20, THBS1, TBL1X, PRDM16, SLC17A5, ZNF135, RUSC1, FBXL2, JOSD2, DCAF13, MDH2, HS3ST2, B4GALT4, CREM, MYRF, NEUROG3, AIMP2, DPM1,
PCSK7, FBXL22, INSM2, FKBP9, ZNF850, KLF3, WDR3, SCRT1, LVRN, DNPEP, PDZRN4, USP17L1, BAX, ZMYND11, DCLK1, ZDHHC15, POLB, LARS2, PSMB9, KIF14, CAMLG, STAT1, ZMYND15, CDC34, C1D,
PEPD, EDC3, SPIDR, ARIH2, ASTE1, PICALM, CNOT8, B4GALNT2, PCNA, AXIN2, SALL3, MRPL1, HNF4G, SEC13, TXN, CITED2, DNAJC2, GSN, CBLB, MTFMT, CRTAP, B3GNT4, PADI2, CREBL2, APOA2,
EPHA10, ZNF776, LSM2, EIF2B1, E2F3, ULK4, TBX20, MTCH1, CDC14B, DACH2, TAOK1, MOCS2, AURKAIP1, GINS2, STK32C, RAD1, KLK14, HOXB7, POU3F3, TRIM27, HNRNPC, PARP3, VSX2, DAPK1, MRPS24,
NEDD4L, ADAMTS9, MYO5A, PIGP, HHAT, ACP1, CDK13, GTF3A, GMPPB, BCAS2, RTEL1, PIGZ, ESX1, CAND1, SRP68, MRPL21, POLR2C, GALNTL6, COMMD5, CDK17, PSTK, USP17L10, ANPEP, ZNF468, CUL4B,
TADA2B, ALAS2, NR2C1, UBR2, BFAR, FOXK2, PRDM13, EIF5A2, MAPK15, ZNF264, ZNF548, ZZZ3, TRAIP, SALL2, ZNF473, PLAT, NCOA5, CSNK1G2, POP7, PTBP1, PRPF4, UTP3, ANGPT1, GBX1, PMS2,
SNRNP25, TBL1Y, CHD2, HOXC9, MMP20, IGF2BP3, TFAP2B, TENM1, UBL4A, ASTL, MYOG, POLR2J, CCK, PKMYT1, PSMC5, ELP2, DLX5, GPX1, ADAMTSL4, CDK20, SAP30BP, CTDSP2, TMPRSS11A, MAP3K7, ZAP70,
DUSP3, INTS8, KLHL15, EPHB2, TEK, CPA3, LONRF1, DAG1, DUSP10, ZBTB11, EXOC5, SOX3, FKBP10, C1QB, LMAN2L, BCL11B, UBA52, MPHOSPH6, MRTFB, CFL1, ZNF407, METTL14, PRSS50, RPL9, ZNF70,
UNG, UTP25, TWIST1, UTP14C, F5, USP40, CAND2, FOXC2, NUP85, PELP1, TDRD1, PHEX, CAPN14, YY1, KLK2, NUP107, RNF144B, SAE1, RNF4, PPIA, SWSAP1, ZNF552, HUS1B, RRM2, TPTE,
USP39, ARSG, RPS5, KPNA1, WTAP, TRMT11, SELENOF, DYNLL1, MKNK1, RPS28, UBE2D3, FBXL12, ZNF575, USP17L2, RPS8, UIMC1, PHF10, WDR46, ASB8, FBXW5, TIMM8A, GTF2I, SKIL, FHL2, AKIRIN2,
NPC1, ARSI, CDK11A, RAB11B, BCORL1, KGD4, CUL7, WWC1, TRMT2A, JAK2, ZNF454, CC2D1B, MND1, LNX1, NR2F6, SSX1, MTO1, PTPN12, POLR2H, MARS2, ATG4C, RAB3B, RPS4X, LIPT2, ZNF616,
ZSWIM2, ARID2, FBXW4, POMC, MSH6, FOXR2, ZNF335, ASGR2, PIM3, MGAT4C, CTRL, LBH, ZNF254, GPBP1L1, PRDX4, WNT1, SPATA18, UBTF, RARS2, WDR45B, PRPF39, MAST1, UTP6, MRPS35, IFT172,
HOXA6, LSM6, OPN5, RIMKLB, CPQ, DUSP16, PASK, PAXX, SRSF1, BCL9L, SEPSECS, VDR, PHTF2, ZC3H12B, RFX5, STN1, SNRPE, GAS6, B4GALNT1, IRAK1BP1, SPRR4, SPEN, PADI1, MRPS12, LRP8,
ZNF22, UBE2L3, CDK8, PRPF38B, ARSL, P2RX1, ELP3, GNS, RLF, LRRK1, EIF2AK4, LAS1L, ZFP62, MAP4K2, ZNF18, TSPYL2, PRAME, PRKG2, E4F1, RNASEH2B, MSX1, ARID3A, KLHL20, ZSCAN22, TEX14,
ZNF239, ATF7IP2, FBXO33, KLF2, IL17A, RNF14, BANF1, TRMT112, MUC7, CHRAC1, CBX7, ZNF544, MRPL9, PGAP1, KCTD1, EIF4E, SEC24A, PABPC4, ZNF737, POR, NAP1L1, RUVBL1, NTMT2, FUT3, ZNF599,
DXO, ROS1, SIRT6, KLK1, TCP10L, SCAF1, PTP4A3, NEU2, FOXC1, SGK1, SNRNP40, PIGS, TET1, CEBPG, ASF1A, RNF170, RAG1, STS, G2E3, JMJD6, TDRKH, BATF3, PRSS2, DUSP2, MYBL2,
DPH7, FOXQ1, CHD1L, ALG10B, REXO4, NPM3, SPOCK3, TIMM44, TNKS2, CDK19, MUL1, STK31, POLA1, RPL36A, ARID1A, MDFIC, RNF175, ZNF263, MBL2, ADAMTS8, RUNX1T1, STAT2, RNPEP, HOXC12, TBP,
ZNF518B, FOXD3, PRKCZ, KDM5C, ARID3C, ELAC1, FBXL5, DDX39A, LMCD1, PPM1B, BLOC1S1, DCN, GRK3, LIN54, NRK, POGLUT1, NBN, MMP13, PALB2, MALT1, PIAS4, SPON1, PRDM4, HSPBP1, ZNF679,
SRSF10, SRPK3, F3, PPM1G, NPPA, PLK3, APEX1, PPP1R3E, ALG11, FOXK1, ELAVL4, PREPL, SNAPC2, PARP14, THAP1, MYOD1, NOX4, MLLT10, POLR3F, WHR1, EXTL3, MRPL4, NCAPD2, FBXO43, ZNF585B,
ADD1, NSMCE1, STK38, AEBP1, SSR2, DNASE1, PTCD3, TTC9B, DRD3, CUL1, APP, BABAM2, RPAIN, MUC17, PRELP, TOR1B, RORA, FOXD2, FNTA, CLP1, CSNK1A1L, SRSF7, ARSF, CLN8, MID2,
GATC, PTPN9, PHKA1, USP8, KCNIP3, MRPS11, POLR1H, DAP, TSSK1B, FBXO32, GALNT17, TRMU, AURKA, ALG13, MAP2K3, AMN, CIC, MNT, ZNF382, CCDC88A, ZNF19, PRKACB, DROSHA, PRPF40A, ATM,
PREB, CHD4, COMMD4, NCBP1, WDTC1, SCRT2, HMGN5, MOCOS, SNRPC, EDF1, MAN2B1, TFIP11, DRG1, HTRA4, RPS3A, HNRNPM, USP17L8, ST3GAL4, GIP, AHSP, RNF41, EIF3D, MXD1, TLE2, NFE2,
SOX8, ELK3, IKBKB, TCEA3, ANAPC5, KHDRBS2, NCOA4, IKZF3, ZSCAN2, RPS21, GDF7, CDK18, IKBKE, REV3L, PIM2, OPN3, PHC1, ZSWIM9, BIRC7, DNAJC8, CGA, CSF1R, HSPA14, ZNF385A, YIF1A,
MAGOH, ZNF28, KSR1, SLC2A4RG, POFUT2, USP33, SUPV3L1, MLLT3, REC8, ZNF90, NONO, HMCES, EXT2, RNF31, AKT1, TFAP2A, UBE3C, MRPL3, MRPL53, ZC3H3, ZNF384, BSX, DTX3L, SP6, ZNF229,
EIF2B5, BIRC3, OLR1, UBE2V2, TPSD1, PMAIP1, DHX15, ATG7, GTF2A2, SYNCRIP, STK33, ELP1, GALNT15, PAK5, ENDOG, PNRC1, FLNA, USP17L22, RSF1, NAGLU, DLG1, ERI3, NSD1, MAPK11, TRPS1,
FOXA2, PPT2, BHMT, TFDP1, PAK6, NSFL1C, HNRNPUL1, DNAJC1, RAX2, NFKBIB, PABPC1L, HDAC6, GCNT1, SETD1A, RBPJL, TSPAN5, MVB12A, PSMC3IP, RPL41, CAMTA1, CYCS, ZNF397, ZCCHC8, KLF13, PRKCI,
NOTCH4, FYN, ZNF195, NR1I3, SETD3, UBE2R2, FOXF2, NEURL1, A4GALT, PRPF8, ZNF705D, DQX1, DUSP1, MBTD1, MED23, CAPN3, CD2BP2, SPRR1A, CIT, ZNF283, ZNF514, ZNF460, RPL24, TENM4, TIMM10,
MRPS16, MMP9, PDIA5, CHRM3, CUZD1, CAPN2, PITX3, ZNF699, USP34, PIGK, POU5F2, ADRA1D, AGO4, RAD21, UFC1, LOXL1, QPCT, ZNF502, AQR, RNF151, GPAA1, ASMT, ZNF267, PBX3, TRIM39,
PTPRR, CRPPA, MBOAT4, INTS5, XRCC5, ADAMTSL1, EIF5, VPS72, WSB2, KCTD11, TRIP13, NASP, ZHX1, MARCHF1, RBPJ, RNF216, RBBP5, PYM1, ZNF829, ZXDB, CRCP, SMARCAD1, ZNF576, ADAMTS7, AGAP3

Gene set: macromolecule metabolic process
The chemical reactions and pathways involving macromolecules, any molecule of high relative molecular mass, the structure of which essentially comprises the multiple repetition of units derived, actually or conceptually, from molecules of low relative molecular mass. (Gene Ontology, GO_0043170)
Link: http://amigo.geneontology.org/amigo/term/GO:0043170
